Organism: Drosophila melanogaster
Source: Alliance of Genome Resources disease annotations
Evidence codes: IEA electronic annotation

Associated genes (1):
- ATPsyndelta (ATP synthase, delta subunit): implicated, CEC (P{KK108804}unspecified) PMID:29478781; CEC (P{KK108804}unspecified|PBac{UAS-hATP5F1D.V106G}unspecified) PMID:29478781; CEC (P{KK108804}unspecified|PBac{UAS-hATP5F1D.P82L}unspecified) PMID:29478781 | implicated via orthology, IEA based on ATP5F1D (Hsa)

Disease: mitochondrial complex V (ATP synthase) deficiency nuclear type 5
A mitochondrial complex V (ATP synthase) deficiency that has material basis in homozygous mutation in the ATP5F1D gene on chromosome 19p13.3.
Identifier: DOID:0070463
Synonyms: ATP5F1D-RELATED CONDITION; MC5DN5; MITOCHONDRIAL COMPLEX V (ATP SYNTHASE) DEFICIENCY, ATP5F1D TYPE
Parent terms: is a autosomal recessive disease; is a mitochondrial complex V (ATP synthase) deficiency
